Set: Chromosome 11p11.2 Deletion Syndrome
Species: Homo sapiens
Database: Enrichr library DisGeNET
Set type: genes associated with a disease
Resource: https://www.disgenet.org

Genes (22):
ALX4, EDA, EXT2, HLA-A, HLA-B, HLA-C, HLA-DQB1, HLA-DRB1, IL17D, IL22, IRAK1, MSX2, PHF21A, PSS, RO60, SDS, SS18L1, SSNA1, TNFSF13B, TRAF6, VIP, VIPR2
